GO term: intracellular signal transduction
Species: Xenopus laevis
Database: Gene Ontology annotations
Description: The process in which a signal is passed on to downstream components within the cell, which become activated themselves to further propagate the signal and finally trigger a change in the function or state of the cell.
Identifier: GO:0035556
Parent terms: is a signal transduction
Child terms with annotated genes: cell cycle checkpoint signaling (59); phosphorelay signal transduction system (2); ER-nucleus signaling pathway (5); intracellular receptor signaling pathway (22); endoplasmic reticulum unfolded protein response (12); stress-activated protein kinase signaling cascade (2); TOR signaling (7); hippo signaling (10); signal transduction in response to DNA damage (38); phosphatidylinositol-mediated signaling (5); signal transduction by p53 class mediator (9); intrinsic apoptotic signaling pathway (13); intracellular signaling cassette (197)
Aspect: biological process
Further genes annotated only to more specific terms: 319
Evidence codes: IEA electronic annotation; IMP mutant phenotype; ISS sequence or structural similarity

Genes annotated directly (1):
- ncoa2.S (nuclear receptor coactivator 2 S homeolog): acts upstream of or within, IMP PMID:10704837

Genes annotated directly: acts upstream of or within, ISS (5):
flcn.S, impact.L, mapk11.S, mapk14.S, wnt11b.L

Genes annotated directly: acts upstream of or within, IEA (214):
abl1.S, abr.L, abr.S, adcy1.L, adcy3.L, adcy4.L, adcy5.S, adcy6.L, adcy6.S, adcy7.L, adcy8.L, adcy8.S, adcy9.L, arhgef1.S, arhgef11.L, arhgef11.S, arhgef12.L, arhgef12.S, arhgef3.2.L, arhgef3.2.S, arhgef4.L, arhgef6.L, arhgef6.S, arhgef7.L, arhgef7.S,
asb11.L, asb12.2.L, asb12.L, asb13.L, asb14.L, asb15.L, asb18.L, asb18.S, asb2.L, asb2.S, asb3.S, asb4.S, asb5.L, asb5.S, asb6.L, asb6.S, asb7.L, asb7.S, asb9.L, bcr.S, btk.L, cish.L, cish.S, crkl.L, crkl.S,
dapk1.L, dapk1.S, dcdc2.L, dcdc2.S, dcdc2b.L, dclk1.L, dclk1.S, dclk2.L, dclk2.S, dclk3.L, dcx.L, dcx.S, depdc1.L, depdc1.S, depdc1b.L, depdc1b.S, depdc4.L, depdc7.L, deptor.L, deptor.S, deptorl.S, dnmbp.L, dnmbp.S, dvl1.L, dvl1.S,
dvl2.L, dvl3.L, dvl3.S, ect2.L, ect2.S, fbxo46.S, gpr155.L, gpr155.S, gucy1a2.S, gucy1b1.S, gucy2c.L, gucy2d.S, itsn1.L, itsn2.L, jak1.L, jak1.S, jak2.L, map3k12.L, map3k12.S, map3k13.L, map3k13.S, map3k19.L, map3k2.L, map3k22.L, map3k22.S,
map4k3.L, map4k5.L, map4k5.S, myo9a.S, myo9b.S, net1.L, net1.S, neurl2.L, npr1.L, npr1.S, npr2.L, pag1.L, pag1.S, pikfyve.L, plcb2.L, plcb3.L, plcb4.L, plcb4.S, plcd1.L, plcd1.S, plcd3.L, plcd3.S, plcd4.L, plcd4.S, plce1.L,
plcg1.L, plcg1.S, plcg2.L, plch1.L, plch2.S, plcl1.L, plcl1.S, pld1.L, pld1.S, pld2.L, plek.L, plekhg7.L, plekhg7.S, ppm1f.L, ppm1f.S, prex1.L, psen1.L, rab40b.L, rab40c.L, rab40c.S, rapgef3.L, rapgef3.S, rapgef4.L, rapgef5.L, rapgef5.S,
rasa2.L, rasa3.L, rasa3.S, rasa4.L, rasa4.S, rasal1.L, rasgrf1.L, rasgrf1.S, rgs6.L, rgs6.S, rgs9.L, rnf7.L, rp1.L, rp1l1.S, rps6ka1.L, rps6ka2.S, rps6ka3.L, rps6ka4.L, rps6ka5.L, rps6ka6.S, sh3bp5.L, sh3bp5.S, sh3bp5l.L, sh3bp5l.S, shc1.S,
shc2.L, shc2.S, shc4.L, socs1.L, socs1.S, socs2.L, socs2.S, socs3.L, socs3.S, socs4.L, socs4.S, socs5.L, socs5.S, socs6.L, socs6.S, socs7.L, socs7.S, spsb4.L, spsb4.S, stk17a.L, stk17a.S, syk.L, syk.S, tec.L, tec.S,
tiam1.L, tlr3.L, tyk2.L, vav1.L, vav2.L, vav2.S, vav3.L, vav3.S, wfs1.L, wsb1.L, wsb1.S, wsb2.L, zap70.L, zap70.S
